trichostrongyloidiasis
Xenopus tropicalis, Alliance of Genome Resources disease annotations

A parasitic helminthiasis infectious disease that involves parasitic infection of animals and humans by nematodes of the superfamily Trichostrongyloidea.

Identifier: DOID:1255
Synonyms: trichostrongyloidiases
Parent terms: is a parasitic helminthiasis infectious disease; is a Strongylida Infections
Evidence codes: IEA electronic annotation

Associated genes (1):
- foxp1 (forkhead box P1): marker via orthology, IEA based on Foxp1 (Rno)
